Organism: Mus musculus
Source: CellMarker 2.0
Tissue: Cochlear duct
Condition: normal

Marker genes (5):
- Cdc20 (cell division cycle 20): experiment (PMID 33837132)
- Egfl8 (EGF-like domain 8): experiment (PMID 33837132)
- Fabp7 (fatty acid binding protein 7, brain): experiment (PMID 33837132)
- Mpz (myelin protein zero): experiment (PMID 33837132)
- Top2a (topoisomerase (DNA) II alpha): experiment (PMID 33837132)

Cell type: Schwann cell, Cochlear duct
Cell Ontology: CL:0002573
Papers: Mapping the regulatory landscape of auditory hair cells from single-cell multi-omics data. Genome research 2021 (PMID 33837132)
